Organism: Dictyostelium discoideum
Source: Gene Ontology annotations
Aspect: molecular function
Evidence codes: IEA electronic annotation

Genes annotated directly: enables, IEA (5):
- erg24 (Delta-sterol reductase)
- DDB_G0286309 (zinc-containing alcohol dehydrogenase)
- DDB_G0286305 (zinc-containing alcohol dehydrogenase)
- DDB_G0276545 (hypothetical protein)
- DDB_G0267448 (erg4/erg24 family protein)

Further genes annotated to more specific terms (9):
- DDB_G0284423 (hypothetical protein)
- dus3l (CCCH-type zinc finger-containing protein)
- dus1l (tRNA-dihydrouridine synthase 1-like protein)
- dus4l (tRNA-dihydrouridine synthase 4-like protein)
- DDB_G0277081 (hypothetical protein)
- dus2l (tRNA-dihydrouridine synthase 2-like protein)
- gpsn2 (synaptic glycoprotein SC2-like protein)
- mecr (2-enoyl thioester reductase)
- pyd1 (dihydropyrimidine dehydrogenase)

GO term: oxidoreductase activity, acting on the CH-CH group of donors, NAD or NADP as acceptor
Catalysis of an oxidation-reduction (redox) reaction in which a CH-CH group acts as a hydrogen or electron donor and reduces NAD or NADP.
Identifier: GO:0016628
Parent terms: is a oxidoreductase activity, acting on the CH-CH group of donors
Child terms with annotated genes: Delta24(24-1) sterol reductase activity (1); enoyl-[acyl-carrier-protein] reductase [NAD(P)H] activity (1); dihydropyrimidine dehydrogenase (NADP+) activity (1); trans-2-enoyl-CoA reductase (NADPH) activity (1); Delta14-sterol reductase activity (2); very-long-chain enoyl-CoA reductase activity (1); RNA dihydrouridine synthase activity (5); polyprenal reductase activity (1)
